Organism: Saccharomyces cerevisiae S288C
Source: Saccharomyces Genome Database phenotype annotations

Genes whose perturbation gives this phenotype (1):
- SOD1 (superoxide dismutase SOD1): null, classical genetics PMID:21761455

Phenotype: oxidative stress resistance: decreased (sodium hypochlorite)
Parent terms: is a oxidative stress resistance: decreased
